GO term: rod bipolar cell differentiation
Species: Mus musculus
Database: Gene Ontology annotations
Description: The process in which a relatively unspecialized cell acquires the specialized features of a rod bipolar cell.
Identifier: GO:1904389
Parent terms: is a retinal bipolar neuron differentiation
Aspect: biological process
Evidence codes: IMP mutant phenotype

Genes annotated directly (2):
- Naglu (alpha-N-acetylglucosaminidase (Sanfilippo disease IIIB)): acts upstream of or within, IMP PMID:26607664
- Rho (rhodopsin): acts upstream of or within, IMP PMID:32960171
